Gene list: nuclear part (part 2 of 2)
Species: Homo sapiens
Database: Harmonizome dataset GO Cellular Component Annotations 2015
Description: Any constituent part of the nucleus, a membrane-bounded organelle of eukaryotic cells in which chromosomes are housed and replicated. (Gene Ontology, GO_0044428)
Link: http://amigo.geneontology.org/amigo/term/GO:0044428
Set type: cellular component

Genes, continued:
NONO, MRO, HSPA9, RPP40, XPO7, MAU2, INTS12, MED18, ACTR8, PRKAA2, MSL1, GUCY2F, AKIRIN1, GEMIN8, TFE3, EPC1, ATXN3L, ERGIC2, ENSA, NR2C2AP, IRAG2, EHMT1, UBOX5, NAXE, MED10,
RAD50, ZHX1, IL15RA, RRS1, RNF7, POLR2M, IQGAP1, CLIC1, SNRPN, LARP4B, PDCD4, PKP1, PTGDS, CDC26, ACACA, SIX1, ATF1, CCNE2, NIN, TFDP1, BCAS2, CASK, RAB8A, TNRC6A, ZNF592,
KPNA5, SRY, H2BC1, PTGES3, GTF2H5, TAF1A, GATA6, BDH1, UBA2, ELAC2, FUBP1, ORC5, CMAS, RELA, RPS6KB1, HES1, ALAS1, DEPDC1, SNRPC, CLP1, S100A6, TAF2, CHMP2B, FIGNL1, SNRPG,
DPY19L4, HSPB8, HDAC1, SS18L1, DNAJC2, TERF2, DIS3L, ZBED6, GNL3, COTL1, PTBP2, RPA3, E4F1, ILF2, TTF2, BMAL2, ZFTRAF1, SPTBN1, ATF7, LIN37, TMOD1, PASD1, PSMC6, RBL2, BUD23,
NKX2-2, SLC29A2, STON2, ENY2, BRMS1L, MCM7, IK, POLR2G, RBM12, ANKS1B, ELL3, USP39, APBB1, SALL1, JUN, CERS4, RPS3, KYAT1, FANK1, TAF7L, PSMC1, CEP68, MYOD1, PSEN1, DNAJC7,
IGFALS, PCGF3, AP3B2, NFKB2, RHPN2, OAS3, NFATC3, ITGB3BP, C2orf42, TAF10, FGFR4, FAF1, MIDEAS, ZNF274, IDE, ZC3H12A, RUNX2, TAF6, SOX14, UHRF1, MKI67, SCRIB, SUV39H1, GTF2H4, XPC,
UROD, R3HCC1L, ZNF593, PALM, DNTTIP2, ZC3H15, RAD52, TRIM25, MRPS14, TAF1, PQBP1, RBM34, AFF4, RANGRF, TCF7, TARBP2, RPL35, ERN1, SIX5, TOMM40, CHD6, FYTTD1, RIOX2, ZBTB10, ARGLU1,
NAPRT, HNRNPA3, NR1H4, DZIP1, MAFK, SYF2, AKT2, NEIL1, METTL17, SYTL2, BMP2K, DQX1, HINT3, THOC7, MDM4, MYBBP1A, ZNF830, RETSAT, TRIM37, GLI2, PRIM1, CNOT1, NR3C1, LIG4, CTSA,
SBDS, SKIL, PSMB7, TEX12, RNF169, MAGEA11, CMTM2, INO80C, RNF43, RANBP1, ORC4, H3-4, SMAD7, BMS1, RPL3, GRAP2, ADI1, FZR1, EAF1, NR1I2, RNF38, FMN2, WDR83, METTL3, UBE2T,
SMARCC2, PBRM1, AKR1B1, PRP4K, PNN, CHD1L, E2F2, GCK, MCM6, TNIK, ELF2, IKBKE, CDK6, RPS14, SP140, HOXD11, PTGES, TSEN2, INIP, EXOSC4, POU2F1, RUNX1, H1-2, THAP5, MEI4,
PMS1, HEY2, MECP2, TNR, NSD2, DHRS4, DPY19L2, PRKAG2, ETHE1, ATPAF2, TMEM109, SLC16A3, GIMAP8, CRTC2, CXXC1, UNC50, SENP2, ZNF638, PTGER3, TCF7L2, CDK9, NOL8, TMEM18, ELOA, CCND1,
NDUFB4, HUS1, SINHCAF, TIMELESS, NOX4, PDS5B, TP53INP1, WDR26, CDT1, SKAP2, SOX6, CTCF, ADARB1, ZBED8, MUS81, DNMT1, ZRANB1, SF3B4, NUDCD1, SIX2, PTPN14, FAAP20, SMNDC1, UBE2Z, GTF2A1,
TGFB1I1, PWP1, PCBP2, ZMAT5, DECR1, DYNLL1, UBE2O, MTF2, GCAT, MRPS18B, SYCP1, FOS, HIC2, RAD9B, TAF6L, H2BC9, PDCD7, RUNX1T1, DDX46, NIBAN2, RPL8, WBP4, BCL2L1, THAP1, SNRPD3,
ILF3, MAML1, CTBP1, PSAP, MEAF6, AGO2, XRCC4, GABPB1, PXN, GOLGA4, UBR2, KDM5A, TMUB1, MPHOSPH10, SLC30A1, PRELID1, XIAP, CYTIP, SARNP, XRCC2, PARP16, HTATIP2, TRIM24, TERT, AURKB,
RPL5, BRMS1, PRDM14, INO80, ACSL5, SNCA, GMCL1, TUBB, DAG1, UTP18, CPSF3, HOXC6, RBM48, TCF12, GRB2, WDR27, STAT5A, HDAC3, CREB1, PPP5C, WTAP, SCAF4, FLNA, HIPK3, IBTK,
DROSHA, TAF7, BUB3, MYB, TUT1, MAPK9, TP63, MED13, SKI, FOXO1, SUDS3, A1CF, ARID1A, ZSCAN4, CEP70, WDR43, SCAI, YAP1, APPL1, SKP2, TRIM8, GATA2, KDM2A, IMP4, SP3,
H2BC26, MED31, TRAP1, TRRAP, UNG, POGZ, ALKBH5, RANBP2, SRA1, COG3, PIAS4, ID3, GEMIN4, PRKG2, MRPL40, MED15, SKP1, GCFC2, POT1, DIS3L2, WDR46, USF1, RIOX1, OLR1, PARP2,
PSMC2, TYW1, CASP6, NASP, ESRRA, TTN, PUM3, ELK3, DSCC1, BAIAP2, XAB2, PSMB4, EPHA6, ZC3HC1, NR1D1, CTH, MIDN, CERS2, ADK, NCOA3, QSOX2, WDR13, FAM110C, TSEN54, SIPA1,
ATG14, NOP10, CERS6, GET3, FOXA1, RRP9, TEAD2, CRNKL1, FAAP24, RAD9A, ATF3, CUL2, HR, PES1, ARPP19, TBL3, TFPT, MYSM1, RFC3, RAI14, TP53BP1, BUD13, SLTM, ZNF354C, GTF2E1,
UBR5, TMEM201, UTP15, PEX2, MORC4, NUP107, GATA5, MMS19, AXIN2, SLU7, BPTF, TSPO, SPRN, DUSP16, SYBU, PRM2, MYO1C, APP, CSNK2A2, RPL19, NEDD4L, BCL2, FLII, PPARG, TCOF1,
TP53INP2, FDPS, PACSIN3, RNF2, SPOP, ZNF74, CCNH, PCIF1, PTPA, CTDP1, HMGB1, ERCC6L, ZRANB2, QRICH1, APEH, NAV3, SRSF5, HMGXB4, MIS18BP1, CHAMP1, TAF5L, N4BP1, PHC2, SF3B5, GOLPH3,
POLR2J, PPRC1, PPP1R10, RERE, SMARCD3, TAF4B, NPM1, ZC3H18, GMNN, HOXC11, TAF13, NUP133, DPP3, RGS3, ZBTB25, NFKBIL1, EZR, PGRMC1, MGST3, NPC1, SPATA13, DNAJB4, RPTOR, SUGP2, NOL11,
NUP188, ACTL6A, PSMD5, YPEL4, ANKRD28, HLTF, ORC3, DACT1, FBXO34, EGLN2, RAD51D, MTA3, NKX6-1, NPAS3, PPIL1, CGGBP1, UBE2D3, EIF3B, ATM, TGOLN2, STXBP1, FCF1, HOXA9, CHEK1, NDC80,
EZH1, OGT, HDAC2, COASY, CERT1, ALOX5, GFI1, CENPT, RPL23A, SALL4, WDR77, VHL, NF1, P2RX5, IRF8, UAP1, ANXA11, LRCH4, TCEAL1, SPRED2, AKAP8, SP110, CMPK1, HMGCS1, BCHE,
DHX32, OSBPL6, UTP14A, KPNA7, CDK12, CLPX, PPP1CB, PURB, DGCR8, FEM1B, SUB1, NCBP1, SYNE1, NKAP, DDX39B, MAP3K2, MSL3, DEDD2, PPWD1, SRP68, NVL, FOXN2, LYAR, CCDC62, PAK1,
UBXN6, SEC13, SMARCD1, ELP1, KIF22, POLR2I, EHMT2, KIFAP3, NUP42, CCDC91, CIRBP, UBAP2L, RBM5, PAPOLA, RNF213, HINT1, ACTR5, CRCP, EMG1, NOP53, RBBP6, DOCK7, EIF5AL1, MDM2, SKIC8,
VWA5A, CSPP1, POLR2C, RPF2, DR1, REXO2, BUB1B, SECISBP2, AGPS, MYT1, RPL18, CDKL2, COMMD1, CEP131, SNX27, BNC2, MAPK11, LIN9, PCGF1, LAP3, TONSL, GTPBP10, DDX31, MED21, TULP3,
CCNDBP1, PPIE, TTC21B, MBD4, BRF2, HOXB7, NR2E3, ZNF318, NELFB, RNGTT, RXRA, GRHL1, EID2, KDM2B, RSRC1, UBE2S, RLIM, TINF2, DDX41, DEAF1, ADIRF, NUP37, H2AC25, GEMIN5, ATP5F1A,
RGN, LIN54, PDCD6, MPG, MAGOHB, MIEN1, DDX11, MCC, MRPS9, NAA10, POU4F3, NMD3, NOL4, KPNB1, NOTCH2, SAP30L, NXNL1, FGF1, HDGFL3, RBFOX2, MLST8, PCGF6, ANP32B, SOCS7, SON,
NCOA6, TXN, EZH2, GARS1, TLE4, PRPF8, TCF20, CELSR1, ZNF622, TERF1, DTX2, CEBPB, PPID, BOP1, FGFR2, CBX5, GOLIM4, WWTR1, ASF1B, GINS2, NUCLEOLIN, TNFSF13, CXXC5, ARL6IP4, RPRD1B,
IVNS1ABP, UTP6, VRK1, MED6, DHRS2, ZNF394, DHCR7, BNIP3, PRDX1, EPAS1, NFRKB, COP1, EXOSC3, PSMB9, KATNBL1, FIGN, KDM5D, PHF13, CUTC, NR2F1, MLH1, BCL3, BRF1, ARVCF, LTV1,
RNF180, PSMC5, MAGI1, NUP93, MAP2K3, NUP153, PWWP2B, ICE2, IGF2R, NUP210, FABP5, CYLD, WDR18, KIF2B, PDXK, DMPK, MED20, CLIC4, ARID2, CDC25C, PTK2B, SYCE2, HNRNPUL1, AATF, CUL7,
TSEN15, MAP3K7, SRP54, SIAH2, IRF9, RPA2, MED29, SYCE3, DFFB, TEAD1, MYO10, RPF1, MFSD8, PNMA2, EP300, EID1, IRF4, KHDRBS3, UTP4, PHF12, KIF4B, RBM15, RRP15, SP100, TXN2,
SREBF2, TENM1, TBPL1, H1-3, BBX, METTL14, LRGUK, CDCA7L, ZNF436, SYAP1, AKTIP, WDR75, CDCA2, CDK5R1, MED1, NDUFB5, ARID4A, CTR9, MAML2, NCAPH2, PDK2, DUSP6, ZNF12, SPEN, CUEDC2,
CDC14A, PHTF1, ITFG2, MAPT, KAT14, ARRB1, XRCC6, RBM27, DPY30, SMC2, GRK5, BCLAF1, HOXA3, PSME4, ACLY, SMCR8, NFYB, RAD21, SCAMP2, TRIP12, RRP1, ENG, RAD17, CDX2, GEMIN6,
BTD, TSEN34, DTX3L, SFR1, MXI1, SOX5, SYNE2, TAF1L, THOC3, FOXH1, PRPF3, ZEB1, MUC1, CWC22, VPS54, INO80E, COG7, SPARC, CENPF, PPIH, ZNF207, SELENOM, LUC7L3, ING4, SETD7,
SENP6, WWOX, NR1I3, CD2AP, THRA, HNRNPU, ZBTB32, TRIM33, BTBD8, TJP3, RANBP17, ATF5, MYO16, COPS7A, PRPF31, EDNRB, RNASEL, BAHD1, GLIS2, HINT2, MSRA, DPP8, FLYWCH1, HDAC9, HNRNPH2,
CCNB3, SEPTIN2, CREBBP, EI24, NOP58, PIN1, RYBP, HSPA8, SNRNP200, BMAL1, KNL1, BCL11A, ELMOD1, FTO, MLLT3, HIC1, FANCE, RNF111, BDP1, NKX2-1, KDM4A, PSMD1, PNO1, ZCCHC8, YBX1,
BRD8, FERMT2, TRIM41, SMUG1, PPARGC1A, SH3D19, SKIC3, LRRC59, ONECUT2, ZNF346, ETS1, PRCC, CHD8, SPRTN, WAPL, MX1, TRIM29, NFU1, TFAP2A, MBD2, CSTB, PIK3R4, SMARCA4, HEXIM2, BRIX1,
INTS1, TRA2A, SCAPER, OASL, MAFF, NUP214, DPF2, MVP, MINDY1, GHRHR, ABCB8, TACO1, TSPYL1, CEP57, HDAC4, SYCP2L, PPIL3, EDF1, ZHX3, LIN52, HSBP1, ZBTB34, TAF1C, SNU13, STN1,
RPS25, ELOB, MED30, TSR1, MAK16, ZNF281, SETD1A, EMC2, APTX, MSH2, ADD1, BRPF3, GLI1, KAT7, HDGFL2, SPAG17, SH3BGRL2, YAF2, WDR55, OSBPL1A, PITX1, TLE3, INTS3, RPP38, AHR,
SLC30A5, TMA16, AIP, KLHL7, CITED2, CPT2, AURKA, ATR, POLR3K, POLR3A, GPKOW, KMT2D, C1orf56, CLK3, HNRNPK, GINS1, CSNK2B, APOE, PABPN1, DIS3, NR2C1, NCAPD2, PSMA1, PHLDA1, DNAJB1,
SAP30, UBE2B, H2BC15, SPATA2, CWC27, UPF3A, PID1, RAE1, HMGB2, DKC1, RBM17, FAM193B, DAB2, CLINT1, RGPD8, SYTL4, CIAPIN1, CEP164, ASH2L, DDX56, TRIM27, H2BC18, MAZ, CIAO2B, SELENBP1,
BOD1L1, AGO1, FAM9A, DNTTIP1, MSH4, NAV2, DCPS, KIF4A, UBE2I, PRPF38A, DDIT3, AKT3, SUFU, CDC23, SENP1, LOC81691, NACC2, POP5, MRPL19, HMOX1, FOXP1, HNRNPA2B1, MED24, MALT1, TRIM28,
HUWE1, MCM4, SMURF2, BAZ2A, TBP, DTL, RBM39, BHLHE40, USP51, BLMH, UBN1, WDFY3, MRPL10, DHX15, HNMT, TUBD1, ZC3H11A, KLF5, NFIC, SMAP2, CENPU, SIN3B, LSM10, SMC3, LRRCC1,
TMPO, KCTD13, POLE4, PSEN2, PTPDC1, HUS1B, RASL11A, INTS6, SUGP1, EPN2, RAC2, CHTF18, SQSTM1, YBEY, ARID5A, FAHD1, MEN1, RBM22, AFTPH, CDC40, TOX4, YY1, FRG1, NPAP1, HELQ,
PPP4C, CENPM, LARP7, STAG3, CNP, JMJD6, NAA38, URB1, LDB1, NFE2, CASC3, GATA1, POLR1B, NDUFB6, POLE2, LY6K, NUP62CL, MUL1, EVX2, H2AZ1, SGK1, DEDD, CHRAC1, CABYR, NIFK,
SPC24, LEMD2, EIF4EBP1, CHD2, ID2, ZCCHC7, LSG1, MLLT10, YPEL3, DDI2, DPY19L3, DCAF17, SUMO2, MLIP, SYNE4, TOX2, TIMM13, HSF1, FOXO3, ELL, HEYL, AURKC, BYSL, FANCM, KRT18,
TESPA1, WDR4, TTC5, LEMD3, FIP1L1, CENPW, HNF4G, MAPK10, SF3B6, AEN, RANBP3, MED12L, ISG20L2, ABHD14B, FANCD2, UBA52, CDC45, HABP4, SCP2, REL, U2AF1L4, ERCC1, TBXT, IP6K2, SLC7A5,
NSA2, RBL1, EXOSC9, KDM1B, LIMK1, UBR4, CWC15, TPX2, BSPRY, MAS1L, HIRA, RPS6, PYGO1, TEN1, CBX8, PRRX1, MDN1, MTDH, MED9, SOD1, POLR1D, NR1H3, SEPHS1, HMGN5, CARD8,
NCF2, TMEM43, MRE11, IPO8, DNAJC8, KIF23, RAD51C, MYH9, HOXD3, STRN3, RORC, THAP11, TXNDC2, IMP3, SLC4A1AP, DDX19B, ITPR1, HLCS, RBBP4, TSHZ3, RRP8, STAM2, RAD21L1, CDCA5, ALOX5AP,
FOXD3, RECQL, DCAF11, RPS11, RABL6, CKS1B, VCX, DHX38, ALKBH3, C9orf78, WDR82, GMEB1, NDRG2, NLRP5, XPO1, PAX6, UTP14C, CSNK2A1, GPSM1, HCFC1, RPL36, CUL3, SETD2, PAX4, NUFIP1,
KNOP1, ZNF655, PNMA1, CCDC51, NCOA2, NEK11, JUND, KLHDC3, BAZ1A, MGMT, MPHOSPH6, NUP58, CEPT1, NLK, ABITRAM, LMNA, KMT2E, AGL, SAGE1, CFAP263, ESR2, COIL, NELFA, TMX1, CECR2,
TYMS, CDK7, MAPK12, HSPD1, SUN2, KLF1, GNAQ, CDCA8, INTS2, PRKRIP1, UHRF2, CBX4, RNF34, HIF1AN, SLC3A2, CDKN2B, NF2, MRPS15, EIF5A2, PNMA3, STARD9, GTF2A1L, EXOSC6, DUSP4, APRT,
PTEN, POLR3C, THRSP, PNISR, RMI1, NAA25, UFL1, KLK6, MECOM, XRCC5, CENPE, COPRS, NELL1, PRPF40A, PLK3, FMR1, E2F4, CHEK2, HMGA2, ZBTB14, LIN28A, PCNP, HTATSF1, CDK1, USPL1,
HEXIM1, CAPRIN2, POU1F1, PARG, ZNF174, SMC4, FEN1, BUD31, PEX3, RAD1, P2RX7, CCDC181, USP21, CACYBP, PA2G4, ATN1, SPAG1, EED, CBX7, IARS1, SGO1, CHTOP, FKBP4, BCL9, SERGEF,
RAB11FIP3, MTREX, ZNF260, SETD1B, HSPH1, MED26, ERCC5, POLR2E, H2BC11, MIS18A, STAT6, CDKN1B, BCOR, TNFAIP1, KDM3B, TIMM50, GNL3L, CEP170, POLR2A, HNRNPDL, TOP1, PSMD2, PFDN2, HELB, MBD3L1,
MRM2, CYB5R5, EIF3E, DCLRE1A, MDH2, SRRM2, TADA2B, DMC1, HOXB9, CTSV, SHOC2, TSPYL2, POLR1F, TNRC18, PPHLN1, URB2, DUSP18, GATAD2B, AQP1, USP28, USP8, IFI27, RPL7A, POLE, SNAPC2,
ZNF540, HIF3A, ZNF335, PSMB5, TMEM38A, LMNB2, ZNF367, CPSF4, ING5, UTP20, NRM, PPP1R8, THOC5, PSMA6, FOSL1, HIF1A, PHF6, GTF2I, BLM, STX5, TRIB3, ZNF789, CENPK, ABTB2, PRKACB,
NELFCD, IRF1, H1-0, ACADVL, CHMP1A, TUBGCP2, GPS1, CCDC106, MED7, DICER1, RPS6KA6, ILK, FAM50A, CAND1, TMEM176B, PSMD8, XBP1, LOXL2, PSKH1, HNRNPC, BNIP2, ZNF768, CTDNEP1, DAP3, EHF,
IQCB1, SF3A2, SLC39A7, BRD1, AGPAT5, ADAM12, FAM131B, PAPOLG, NIP7, HNRNPAB, DDX23, ARL4D, PSMD7, RAB11FIP2, MAD1L1, P2RX1, WDR62, SAP130, RAD51, TADA3, ACOX1, ABT1, LYRM1, FBXL3, DAZAP1,
ATXN7L3, KDM1A, SPATS2L, VPS25, SREBF1, XPA, LUC7L2, ZIC1, TAL1, PSMA7, GTF2E2, ICE1, FBXW7, MSH5, MPHOSPH8, PRMT5, INA, ROGDI, MYH7, GID8, DPF1, SCML2, CAMK2B, RBM19, MBD3,
ODAD2, GNAI2, TADA1, ATP2A3, RPS15, CLGN, DDX47, SRSF3, SAFB2, POLH, DDX1, NOL6, TEX10, CENPI, GPBP1, GTF2H1, COPS8, NOL4L, SNRNP40, TRIM66, PCGF2, REXO1, DLX5, DDX52, WDR33,
STOX1, KAT5, DYRK2, RPL7, ZMYM4, NFATC2, PSMC3, USP7, ESR1, CSTPP1, LORICRIN, NSMF, SNAI2, MRGBP, ZMYND11, CCNA1, ASPSCR1, GTF3C5, SCRN1, CAMK2D, MAFG, CCAR1, PUF60, RNF208, NOTCH3,
SPI1, RNF212, PPM1E, CAVIN1, MVB12A, KIDINS220, DACH1, ERI1, ARFGAP2, H2BC21, FANCB, ZFPM2, CENPV, SIGMAR1, KCNH2, CBX1, JMJD1C, THOC2, SMC5, UBXN4, DNAJC14, SUPT20HL2, KLHL8, MPP4, DBF4,
PHAX, POLR2D, ECI2, MTRR, BARD1, KMT5A, OSBPL3, CDYL, VCP, STK24, ACBD5, OPTN, ZNF45, THOC6, ZFPM1, SEPTIN7, CPSF1, SOX18, NUDT16, UBQLN4, SURF2, PAF1, CDK11A, MCM5, ALMS1,
RAD23B, BIRC5, CUL4B, PKMYT1, CPS1, SDAD1, DGKI, MIER1, TAF3, KMT2B, PRKAA1, PSMA4, ZBTB16, ATP23, BARX2, APLF, SUV39H2, NABP1, PLCD4, LITAF, MYOF, MED17, CASP8, SUPT4H1, NPAT,
IRF2BP2, KDM5B, BRSK1, TXLNG, ATF7IP2, COPS6, PURA, LIN28B, CHAF1A, PATL1, SUPT3H, EXOSC7, TKT, CEP350, HOXC5, FAM222B, RGS12, WIPI2, AK6, POLA2, RSPH4A, PARN, SNRNP35, NOD2, CAMK4,
RORA, CLSPN, SORT1, BASP1, STAT1, PRKCD, TXNL4A, RARA, GEMIN7, CEBPG, SMAD9, FAM32A, TUBGCP5, EBNA1BP2, JUP, MLF1, EXO5, SMAD1, HNRNPA0, PPM1A, ANAPC4, PAFAH1B1, ESF1, PGR, RNMT,
KATNA1, TAF9B, LRWD1, FHL2, TIA1, PSIP1, ALDH6A1, NSUN2, MAEA, PTAFR, IMPDH1, LBR, SMC1A, PSMB2, PRPF18, AKAP8L, TEP1, MIF4GD, REST, NOL7, ZNF148, DAXX, TOP2A, SSH1, ZC3H8,
ERF, PPP1CC, SDR9C7, CLNS1A, KYNU, TRPM4, POMP, ECT2, TCERG1, PSMD4, SMC6, ATP10D, SF1, HMGN3, C2CD4B, TEAD3, TLE1, IRF7, POLR1E, PPP1R12A, ANKRD23, BCCIP, PYGO2, RHEB, MTA1,
CASP3, DCAF6, COG5, HAUS6, NOL10, NBAS, TOP3A, SNX15, RBM11, WBP11, DDX3X, FOSL2, TCF7L1, POLN, OIP5, CMTR1, PSMD12, DOCK1, RING1, CERKL, KIF20A
